# PMC7973041 F6

Organism: Homo sapiens
Source: Enrichr library PFOCR Pathways 2023
Set type: genes read from a pathway figure of a published paper
Resource: https://pfocr.wikipathways.org/

Genes (9):
YTHDF3, CD4, YTHDF1, YTHDF2, ICOS, JAK3, VHL, METTL3, JAK1

Study: PMC7973041
